# FEZF1 (FEZ family zinc finger 1) (part 1 of 3)

Organism: Homo sapiens
Source: GTRD 20.06
Method: at least one ChIP-seq meta-cluster of the factor in the promoter, -1000 to +100 bp from the transcription start site

Bound genes (7260):
ATF5, PTPN13, CKLF, MSH5-SAPCD1, PCID2, HMGXB4, ULBP1, SKP1, FGF23, AMDHD1, LINC02348, ENSG00000230914, BLTP2, AC027801.3, MAML1, CDKL5, OGG1, APOBEC3B, CCDC77, EMSY, MYH9-DT, ZNF581, DYNC2H1, BCL2, PSMC1,
ENSG00000234872, DYNLT3, LAS1L, AL122125.1, PIGT, OSBPL1A, COPZ1, ACTL6A, TPRG1, METTL25, BORCS8, ST3GAL2, RPL38, PRUNE2, TOLLIP-DT, ENSG00000139323, UBAP2L, TRIP13, ZNF687-AS1, ZBTB35, TRAV41, KDM4B, AC135178.4, SP3, FNIP2,
THRB, ENSG00000283485, MKNK1, JUNB, C17orf100, GOSR1, TRIP11, COIL, SNX12, KAZALD1, LLPH-DT, HDAC5, INO80C, PIH1D2, PANK1, MGAT4B, KPNA2, ENSG00000249967, GBA1, TKFC, PSTK, KIF21B, NCAM1, SRCAP-AS1, AC118755.2,
PCNX2, ZNF565, PAXBP1, LMBR1L, ARHGAP11B-DT, OR2I1, ENSG00000230457, CHST11, HEXB, ACAD8, ENSG00000265342, CHCT1, LY6K, ENSG00000274396, ZNF557, CLUHP3, HARS2, MTTP, SKP2, RN7SL108P, MORC3, GNAQ, LSM4, ENSG00000004866, TRMT44,
RAC1, ACRBP, NAA50, CCDC112, GLCE, CHMP7, LNPK, SYNPO2, PKM, TRIM29, PPM1B, ENSG00000267594, THAP9, SHOX2, LASP1, PCDHGC4, KPNB1, TIGD6, MRPS31P5, ENSG00000283352, RBMS3, CCT8, TMEM69, RPLP0P10, ACBD5,
EDC3, ENSG00000120341, STT3B, PRKAG2, SLC1A1, CD99L2, RACGAP1, DNAJC14, HDAC3, GXYLT2, AC004241.4, RNF186-AS1, GPM6A, ZNF668, ABHD16A, PPARGC1A, SMG6, MYL12-AS1, MRFAP1L1, ENSG00000283403, PCYT1A, UGGT1, UBE2Z, ENSG00000276089, RNU6-406P,
LOC105372480, ENSG00000254553, ARID1B, BBS9, AHCYL1, ENSG00000248794, SLC7A2, TYMS, TP53TG5, ENSG00000257808, SAMD10, EARS2, GEMIN2, DHDH, ARGLU1, ZNF322, CDC25A, ENSG00000227671, POLR3K, CENPK, ZNF461, NOL8, FAM174B, ERLIN1, VIM,
SDCBP2, TRPV2, AC011726.3, STXBP4, ZYG11A, ZFP41, MAN2C1, LINC01730, ENSG00000278334, GAS6, KDM8, HAGH, AL136298.1, AAAS, PRSS16, ZC3H14, GBF1, MED4-AS1, LEFTY2, ENSG00000255471, E2F6, LINC01960, AC012615.5, NFATC3, SLC2A4,
SRFBP1, KLKP1, AL358115.1, PJA2, VWA2, LYSMD1, MIR5188, AC118553.1, AC016700.3, LINC01585, MRPS28, TXN2, TLX1NB, APBB3, CDKN1A, DENND3, ZHX1, ENSG00000156273, ZNF226, EGR2, PLEKHO1, SRRD, ZNF230-DT, GLUD1P3, KCNG3,
TDRD10, GABARAPL1, KBTBD11, SERTAD1, PIMREG, UVRAG, ENSG00000235151, CDKN2B-AS1, MRPL4, CLUH, FLJ20712, AC104564.4, TADA1, RCOR2, KLHL20, APOH, NSD2, DHRS12, TP53BP2, CXCL8, SCHIP1, RN7SKP92, LATS1, GPR107, XBP1,
TNC, SENP8, AP2M1, TRIM23, SNORD60, LOC105373888, TIRAP-AS1, LINC01767, ALG5, DGKH, STK10, JMJD4, LRCH1, ALG2, PTPN4, SLCO3A1, CSRP1, POGLUT1, FOXN3-AS1, LOC100506235, RHOBTB3, MPP2, COMMD3-BMI1, CPSF6, ENSG00000271849,
LZTR1, HOXC6, PPEF1, YAP1, AL132801.1, NBPF1, TUBGCP5, MTCO3P12, XRCC3, DSTN, TLE3, CFDP1, SCUBE1-AS1, OMA1, IRF1, AKAP10, PTRH2, FGD6, SCML2, FAM240B, UBE3C, ENSG00000228624, PSMA1, GUSBP11, LINC01392,
PBX1, LCA5, MT-RNR2, ENSG00000244627, RPRM, DTNB, ZMAT3, ENSG00000256206, AC064836.3, SOST, RPL3, ENSG00000278013, PLA2G15, ARHGAP40, MAPT, FTSJ3, SOCS2, ZFHX4-AS1, RCN1, FAM174A-DT, HIGD1A, TANGO6, TSC2, TRIB1, PRPF8,
MRPS18C, NFE2L2, RBM48, ENSG00000258404, FNDC11, RNU7-27P, STAG3L4, LRRC7, DCTN6, LINC01586, SHMT2, NECAP1, ENSG00000224614, GRB2, DELE1, ENSG00000275559, IFI35, MAIP1, THAP4, ZNF56P, KCNIP2, WDSUB1, SH3RF2, CSNK1D, BLOC1S6,
DUS4L, SNRPC, C3orf52, SLC7A1, PDPR2P, ZNF555, ST8SIA1, TBC1D15, NUMA1, AC004803.1, NUDT3, ZNF579, STMND1, ENSG00000267140, ENSG00000250938, EPRS1, ENSG00000234076, KLHL41, CCDC9, TBC1D32, MARS1, HMBOX1, MRPS30, ZDHHC23, PRR15,
ZCCHC2, SCP2, GIPC1, ADAR, ZNF630, FBXO28, AC091271.1, FBXW7, SNAPIN, FBXO4, NDUFV2-AS1, AC093503.1, RPL9P32, ZMYND11, DPAGT1, MBL1P, HEBP2, NQO1, PRMT9, TMEM115, CRYGN, LINC03146, YTHDC1, PTPA, LRRN4,
NUMBL, GOLM2, FAM117A, AC090286.1, SMAD1, CYP1B1-AS1, NQO1-DT, FAN1, NOP53, LINC03122, PURB, MED13L, SREBF2, MRPS31, RNASEH2C, C4orf36, RALBP1, TFAP2A, SLC43A1, AC114956.3, AHCYL2, SMG8, CCSER2, NUDT19, ENSG00000242337,
MIR4530, LOC124904686, SNX10-AS1, SLC35B4, EXOSC6, LOC646012, ATP5F1B, FGFR2, AL137060.3, AC242426.2, ENSG00000233806, TOR3A, PDCD4, ARF3, AL355297.3, XPO6, TRIM2, ZNF561, AC011731.1, SPEN, IGHV3-73, ENSG00000158169, HIF1AN, PIN1, CEP192,
ENSG00000267740, VPS35, SPAG8, C1orf105, SPPL3, GHDC, SLC25A51, TERC, ZFYVE21, ENSG00000250666, LOC105370103, AC131254.2, TMPOP2, INSR, STK4, PRR3, CIT, MOCS3, CSGALNACT2-DT, EBNA1BP2, FGF11, ZFP62, COBL, DYNC1I1, TRIAP1,
AC005625.1, SLC39A6, EDRF1, VKORC1, SELENOM, CALM1, TUBB2B, ENSG00000203441, NSMCE2, LURAP1L-AS1, THAP7, CYP27A1, ENSG00000226864, RN7SL45P, MARCHF10, LINC02593, AC009127.1, ZNF821, MBD2, NRCAM, ENSG00000213888, VPS4B, FECH, AFF1, ITGB3BP,
APOL2, GFER, ZNF227, DCLRE1B, IFTAP, KDM6A, NCAPH2, SRRM5, PIGU, ENPP5, PPP1R42, ZNF787, ENSG00000278708, PRCD, PRCP, TOP2A, ENSG00000232065, EIF4ENIF1, PBK, ENSG00000258665, RBM47, ZSCAN22, RIMS2, HMGCS1, ENSG00000214439,
NEDD4, RNU6-431P, SIAH2, AC022182.1, PCNA, TTLL12, BNC2, ENSG00000272822, TRERF1, CRK, ITGB1BP2, ST6GAL1, AL035425.2, AC092675.1, ABRAXAS2, TSACC, NPAS3, RNY3, POFUT4, EPOR, ZNF324, SEL1L2, H4C8, RN7SL774P, ZNF646,
GZF1, ST7-OT4, AL596244.1, TBC1D19, TRAF3IP2, ENSG00000256407, ZNF200, ENSG00000261147, ELP3, MKLN1, SOCS7, ARF5, BCO2, ZNF155, AC079414.3, PRMT7, TRPC4, ISYNA1, ATP6V1H, ENSG00000279444, RLIG1, HDHD2, ANGEL1, LINC01978, RAB5B,
TCF3, ENSG00000272994, TRIB3, RNF207, H2BC5, RAPGEF5, TMTC2, HPGD, PREPL, ZNF224, HYAL2, TNKS, MAGI2-AS3, NSL1, CXCL2, HERPUD2-AS1, ZNF593, ENSG00000267299, ZBTB7C, NARS2, STAG3L5P, NAA25, MACROD2, PLCB2, SENP2,
PAIP2, UQCC4, NSUN6, PLA2G4A, ZNF771, ZNF223, MYL11, CCNO, ENSG00000269038, POLI, PRKCH-AS1, MRTFB, OSGEPL1-AS1, RGS4, MAP2K6, ASAH2B, TTC7B-AS2, EIF2B2, E2F5, RPL29, ENSG00000249776, AC013565.3, OSBP2, WDR47, LINC01116,
SREK1, EEA1, AC004771.4, HNRNPDL, ZNF134, VIM-AS1, DEDD, MED11, MRPL41, AL049651.2, MIR5689HG, C19orf12, CORIN, IZUMO1, CBX1, C2orf92, CNPY3, ENSG00000228274, DPP8, FREM1, COA6-AS1, FOXK2, YWHAE, NRP2, RBM28,
MARCHF6-DT, CD101-AS1, MIR616, KCTD10, PHYH, ENSG00000235159, AC018926.2, B4GALT3, VPS33B-DT, AC027307.1, STIM2-AS1, DNM2, MIR4289, TUBA1B, CNRIP1, ZNF3, CRMP1, RMDN2, LINC01091, ZNF519, EME2, LINC02817, MCCC2, ZBTB2, POLE,
LANCL1, GRID1-AS2, AP3M2, PPP3CB-AS1, CTBP2, KIF3B, ENSG00000231881, AL161937.1, RNF43, TSC22D1-AS1, MCRIP2, EDC4, ENSG00000120709, ZNF460, DEGS1, ENSG00000234690, LIX1, AC010425.1, TCEAL4, PSMG3, SETD2, RAET1G, INTS8, LINC01011, DNAI4,
AMZ2, RTN4, LZIC, TESK2, UBE2S, ENSG00000279340, ENSG00000227775, MIR99AHG, MSH5, ANO8, DCAF8, IDH1-AS1, ZNF639, Metazoa_SRP, LONRF1, AL160291.1, CNOT6, EIF5A, PPT2, ZNF362, RNU6-897P, ENSG00000259404, ATXN2, EPB41, RPL7,
NGDN, CHIT1, GALE, SNUPN, CASTOR1, TCP11L2, TNFRSF19, TMEM150A, LHFPL5, SLC16A10, HNRNPH1, CDA, ENSG00000259532, OXNAD1, TUBB2A, TTBK2, LAPTM4A, TSLP, STK17A, NREP, RPL21P92, BCL3, ENSG00000236200, CRTC3, MGAT1,
AKR1D1, ALDH1A2, ZBTB45, H1-10, PVT1, EIF4H, TAOK1, SLC44A3-AS1, PSMA7, MTA2, TOM1L1, LOC105371430, SMCR8, NDUFB8, POMP, ZFYVE28, SAR1B, SMG1P3, FAM111B, PPP6R1, TEKT5, MTMR9LP, BIN3, LINC02361, CCND1,
CDK19, HOXB9, LYRM7, ENSG00000233547, POLR3B, ZEB1, ERCC6L2-AS1, SNAPC5, ENSG00000279886, DCTN4, HACD3, TIGD1, C1orf185, NFKBIZ, ARHGEF7, SEC24D, RNF10, ATXN7L2, NAA38, ELF2, MANBAL, PRDX2, ZNF225, PRCC, TRIM25,
RNF40, SERTAD3-AS1, GAPDH, NTN4, HCG18, AC104445.1, ERCC5, WDR31, JUND, FGFR4, BRCA2, PLK3, DCP1A, ENSG00000280212, STK11IP, GNG12-AS1, MDK, ENSG00000271040, ZNF589, CRBN, GRHL3, LINC02609, ASXL3, ENSG00000225506, CH25H,
SLCO5A1-AS1, CHFR, GSAP, ILF3, PTCH2, AC084082.1, PCBP1, URI1, MARCHF7, AQP7, GPR12, THAP9-AS1, RIBC1, ENSG00000279692, AC074032.1, INTS10, ENSG00000267416, TTC39A, HIC1, AL360012.1, RFX2, RNFT2, CKS1B, ANO6, RCOR3,
FBXL19, AC079760.1, ENSG00000259867, TASOR, TMC6, CDC25C, ATP2B1, FMN1, ZNF503, PSMG1, FUNDC2, ARL6, MICAL3, EIF2S1, UBE3B, LRRC37B, SUPT5H, DHRS1, NKIRAS1, OXA1L-DT, ENSG00000261717, AC012409.1, PPP1R13L, ACVR1B, H3C6,
AC048341.2, HERPUD2, PPTC7, JMJD1C, PSMC4, ENSG00000273217, PKD1L2, ENSG00000240777, LINC01260, BAALC, SRSF11, AC005523.1, NUPR1, PRSS27, ENSG00000226261, ZNF396, ACVR2B, RDM1, VPS33B, APBA3, CREB3L2-AS1, C22orf15, RIDA, PLEKHB2, CDC5L,
AC138207.4, POP1, LATS2, GGNBP2, ABCF3, ZNF747, ENSG00000229609, VASP, CAMK2D, JADE2, PITX2, SLC16A14, HDAC8, RGS5, NEXN-AS1, PPP4R3A, RDH10-AS1, NAA15, RAB12, FOXRED2, LURAP1, COQ7-DT, ME2, GLUD1P2, PARK7,
OGFOD2, ERH, AC104695.4, TBC1D4, EFTUD2, ITGA3, MIRLET7I, SPRY4, GTF3C5, LTBR, NOLC1, MASTL, GAB1, RPL15, NCLN, H4C5, LOC105379342, HOXB2, MARK4, ATN1, ENSG00000171570, PCDH1, PARP8, LINC02200, RBBP6,
AC015912.3, AL160262.1, IPMK, RAPGEF3, STK40, AC245014.3, ENSG00000267653, COX6C, SF3B5, NARF, MED23, RNU7-156P, TOR1AIP1, PRPF40A, GATC, YIPF2, RPL17P41, AL365436.2, ENSG00000223745, ALDH1L1, HROB, EVI5, RHOF, MYO1A, ELF1,
ELAPOR2, SRP72, RPS12, MTRES1, SELENOW, CCDC190, FAM111A-DT, MRPL38, NIP7, SLC37A4, SMAD7, FRMD4B, FOXP1, GMPPB, CTDSP1, CAPRIN2, CSTF3, ENSG00000259712, LMF2, PDXDC2P, MCUR1, MDH2, ADGRL1-AS1, PDXK, AHI1-DT,
IL4I1, PSMD3, CFI, UST, TENM3, ERVK3-1, ENSG00000243766, AC020656.1, THBS1, FAM156A, PDHA1P1, CNTROB, CC2D1B, RCHY1, ENSG00000250343, ABLIM1, LINC01778, MCAM, C10orf88B, MCM9, HOXA9, FZD1, TAP1, BAHD1, ZNF416,
TAF5, TM9SF3, AL360181.4, GPR183, ADAT1, CFAP107, LYSMD3, SRGAP3, GINS1, RPL10A, PLEKHH1, ACVR1, TBL1X, ENSG00000279865, ACTN1, DDX49, COX16, RBSN, MOB4, S1PR2, RPL27, BICC1, ANKRD7, TMEM50B, TERF2,
PRKCE, DBP, SPATA33, GSK3B-DT, MAP3K21, TAS1R1, HEATR1, MIR7-3, ARPC4, ZBTB37, EP400, H2AZ1, ENSG00000261574, ENSG00000264300, AC073263.2, NEU1, ZIK1, ENSG00000255439, ZNF585A, ATP6V0D1-DT, STX18-AS1, ABLIM2, ZSCAN21, FNIP1, CD46,
CPT1C, LINC01012, DCTN2, ARHGEF10L, VIRMA, PKN2, ZNF518A, NUP43, EFNA1, MAP1S, LINC01010, PTEN, OSGEPL1, ZNF91, NFATC4, GRINA, IGSF9B, SEPTIN2, ALG10B, HOXC-AS1, AC073508.3, SMG1P5, YPEL5, INTS6, PHLDA1,
DNAJC27-AS1, TBPL1, HOXA10, ENSG00000243295, MEA1, NEUROD1, ZNF775, CCNO-DT, CHSY3, ENSG00000237945, FABP2, N4BP2, STXBP3, MNT, PRXL2A, PHACTR3, AC126696.1, SLC25A36, IKZF4, RNU6-563P, DLEU2, PHAX, SLC6A6, RANBP10, OXCT1,
PIP5K1A, UQCC1, MCTS1, CCDC8, ZNF267, ENSG00000252211, SMARCE1P7, ZNF629, TNIP1, HIP1R, SLC35A4, FAM199X, COQ4, RPS11, EPCIP-AS1, RPL7L1, ENSG00000254670, MT-ND6, EXOSC9, BARD1, SDC3, MIR6781, DANCR, SNORD96A, GAS2L1,
RHOT2, LINC02777, KDM1B, FAM13A, RNU6ATAC34P, LTBP3, CLOCK, AC100791.2, ICAM5, TSHZ2, ZSWIM6, COX4I1, AC078962.2, VPS16, KLF13, ZNF426, ELP2, KLHDC9, RDH10, MYMK, ZRANB3, PDZRN3, LOC124902847, KIF18B, ARID3B,
PRPSAP2, HOMEZ, POLL, SLCO5A1, USF1, AC068418.1, TIMM17B, CEP162, SRP72P2, RAI14, SLCO4A1, MEGF9, CD276, C10orf88, RNU4-1, ENSG00000272086, DKK2, USP1, CX3CL1, CYB5B, UBB, ENSG00000255568, ENSG00000235354, H3C9P, TTC17,
ENSG00000250299, AOC1, SNF8, CUL4B, AC010271.2, MSANTD4, SCTR-AS1, EFHC1, RCCD1, ENSG00000261265, LINC01465, HMGA2, NR3C2, AC079305.3, RN7SKP114, DUSP6, MGAT5B, ATAD1, LINC02980, ABI1, S1PR1, PLAT, TBC1D13, SUCLA2, PI4K2A,
PHC2, SNORD101, SECISBP2L, SMAD6, ATP6V0A2, ESYT1, ENSG00000226419, PTGS2, LACTB, ZNF497, PRDM10, SCN9A, TGFBR1, PCSK6, DDX24, DGAT2, NF2, ENSG00000224662, SEMA4C, EIF3L, SELENBP1, AC242426.3, FERRY3, RGS9BP, CLSTN3,
CCDC146, NCAPD2, SAMM50, BCAR3, SPTBN4, CEP57, EXOC6B, GPR199P, TAF13, FGL2, TCTN1, AC078880.1, WNT5B, AC027601.3, ZNF382, NADK2, AC110285.6, MXI1, MT-ND1, HEY1, PTGES3, IL4R, WDR7, ANAPC13, LRP3,
SLC25A48, SRSF6, SLC35B1, AGTPBP1, IFT22, LINC01780, WSB1, ABTB3, MRPL40, TMEM230, DNAH14, ENSG00000256861, ENSG00000223734, SSNA1, ZNF212, RRAGD, RC3H2, ENSG00000196826, ENSG00000274606, PHLDA3, LRRC37A5P, RNF6, CEP350, KIAA0319, ENTPD1-AS1,
C1QL3, IPO13, NFYA, PCNP, VAV3, IRGQ, LACC1, PSME2, AP4M1, AC025437.5, ARMCX6, AC003102.1, GNAS, LOC645967, PEX3, Y_RNA, ENSG00000279584, ENSG00000270316, SEMA3A, EGLN1, SUPT20H, SNX14, MECR, PPP4R3B, MIR6835,
BCL11B, LAMA3, LTAP1, AC084211.1, SKI, BRWD1, GPA33, RHBDF1, MAT2A, DAB1, NIBAN3, DYNC1H1, GDI1, ZBTB7B, POMT2, FRMD6, VWA3B, ZNF827, CSTPP1, TLCD1, WDFY4, ENSG00000215878, TXNDC9, RDM1P5, ZNF770,
NCKIPSD, R3HDM2, TXNL1, MIR3613, DDIT4-AS1, ZMAT2, APOOL, ATRNL1, SPECC1L-ADORA2A, HNRNPD, WASH2P, ENSG00000262879, AL392172.1, TMEM198B, WDR11, NOL12, LRRC58, H3-3A, ATP5F1A, FAM107B, ARB2A, FCHO1, MRPL39, NPR3, ASXL1,
USP40, PROSER3, SEMA3C, LINC02249, ADGRF3, EMC8, AL023803.3, CHPF2, TXNDC12-AS1, ALDOC, CCSAP, ENOSF1, NIN, AL390037.1, ZNF777, SGO2, TTC13, MAP3K8, CCDC38, AC005614.1, ENTPD6, RNF150, CNOT3, RAD51C, AC004771.3,
POGZ, NUB1, DYNLRB2, ENSG00000261884, CABP1, CDCA2, ZNF391, MIR4733, ARMH1, PTPRB, ZNF493, OXA1L, CAPN2, DTX3, TLCD3B, RAF1, ACLY, LETMD1, PATZ1, SIK2, ENSG00000280453, TRIM52, NFKBIL1, ENSG00000251011, CUTC,
SKIC3, FBXO9, PLEKHG1, STMN1, SYNRG, ENSG00000253290, GNL1, RAD50, ENSG00000232912, H2AC20, THUMPD3, PTGR1, FBLIM1, SLC38A1, PCSK4, MIR4258, IMPDH1, RAD9B, MRM1, AC107294.3, INTS1, CLTC, IMMP1L, CNOT9, IL5,
USP37, ZMPSTE24, ETV7, CUL7, NAT10, YWHAQ, NR1D1, NT5DC3, TRAPPC9, GALNT7-DT, MYO19, PTBP1, GREB1L, LZTS2, DNTTIP1, LRRC52, ZBED5, GNS, MEMO1P4, MMP26, PDZD2, MIPEPP3, ADGRV1, AC123595.2, AC011474.2,
NEGR1, SLC22A4, BCRP3, SRD5A3, ACAP1, SDC2, BUD13, EXOC4, ORC6, ELMOD3, TNFRSF25, SIX4, CTDNEP1, HSDL2, TSLIG3C, PRIM2, FBRS, CAMK2N2, YBX3, AL161640.1, RNU6ATAC, DUT, ANXA9, SRSF10, KLRK1-AS1,
ENSG00000240429, MYPN, EIF4E2, CHMP1B, PTPRH, RBM39, FOXJ2, VEZT, GTF2B, RAB6B, RAB30-DT, FBXW9, REEP5, CKB, EIF4E3, GCNT2, ENSG00000246627, CLK2, SEPTIN9, CFAP20, DYRK1B, SLC9A5, TPRA1, ANXA2, LINC00856,
PPA1, CHD6, PCLAF, MIR4638, ZNF425, C1orf54, LBX1-AS1, LINC02532, BOD1L1, NFE2L3, VPS45, ZFHX3, ENSG00000273961, PURG, SAMD15, ADAM10, AL138895.1, LIN28B, RNY1, MSL2, STAU1, MRPL58, RSL24D1, CSNK2A2, LINC00662,
MLX, MIER3, TUBB, DPY19L3, AVPR1B-DT, FAS, AC104506.1, HECW2, RNU4-21P, COG7, SETD4, ZFP91, ENSG00000274823, GK, MON1A, GPS2, KRT13, ZC3H3, PEX16, SMAP2, AC015726.2, BICD1, TCF4, ZBTB18, ENSG00000197943,
FAXDC2, PCSK1N, NDFIP2, MDM2, LOC124900442, KCTD9, BCAR1, ECE1, MYO15A, ENSG00000273537, SERTAD4, UBOX5, NPM3, STN1, CREB3L4, ZRSR2, UBA2, SMARCC2, LINC02104, CAMSAP2, HSPE1, PPP2R2A, ENSG00000197182, AC243960.1, SAMMSON,
GTF2I, COL17A1, HMGB3P18, RETSAT, C6orf132, FBXL19-AS1, PMAIP1, ENSG00000237854, RNU6-1, SLC39A8, DHX58, NOTCH1, GPN1, HOXB6, GJA1, VPS29, CNNM4, JADE1, ENSG00000245526, TC2N, TOP1, WDR44, GYS1, SOCS3-DT, BCAS2,
ARHGAP26, MFSD12, DCLRE1A, MIR3681HG, GRAMD4, DGUOK, GTF2H4, AC005841.1, SNORD48, ENDOV, RBMS3-AS3, RPS4XP18, DNMT1, DNAJC16, AC025262.1, HADH, NOL9, MITF, PRRT4, AC004854.2, CEP112, PECR, AMH, AL354824.1, MT-TE,
MED17, TM2D1, FGF17, RPS6KA1, TMEM123-DT, SEZ6L, VPS26C, KRT4, SLC35D1, ING1, ENSG00000266904, AC004080.2, RNF5, HYKK, MIR194-1, AL020996.3, TVP23B, NCBP2, THYN1, CTH, SNORD84, RPS6KA2, CCNJ, KMT2A, SLC66A3,
ENSG00000248275, POLR2J3-UPK3BL2, G6PC3, TXLNA, RN7SL521P, DTL, STK36, MIR4453HG, PPM1D, ANK2, KDM3B, IGFBP5, GPR39, ENSG00000279840, FSTL4, ZNF608, STRADA, LITATS1, PTPN6, RANGAP1, SEPTIN7, GINS3, H2BC21, RNF115, STK35,
CFAP298, ARHGAP5, DCAF6, PWWP3A, ZNF175, SLC60A2, AC009126.1, PRRT1, CLDN12, LIMCH1, AC103952.1, RHOU, INTS2, SEMA6A, ARHGAP32, ENSG00000230021, LSG1, IFI6, BORCS7, RPS14, HOXC5, NAP1L1, ENSG00000255966, TEX264, NRSN2-AS1,
NEXN, BCAS3, THEM4, VAMP1, C10orf95-AS1, SLC35F5, BIRC5, SNRPE, KLK10, ASAH1, AC012508.2, PTCD2, PPA2, KNTC1, ACTB, HMGA1, NQO2, THAP8, TPRXL, SLC12A2, CISD1, ANGEL2, CCDC117, GSTM3, SLC25A25,
KIF18A, FAM135A, ENSG00000282996, ENSG00000261227, NAPA, MAP3K14, ARL5B, ANP32E, RRP1, MB, DACH2, ENSG00000269303, BHLHE41, MIRLET7IHG, RPS10, PLEKHF1, ENSG00000257129, CTU2, AFF4, ERC2, POLD4, PRANCR, FRAT1, ENSG00000236099, ADAMTS9,
NOL7, ARFIP1, KLLN, ENTPD8, ENSG00000275106, PGK1, CTDSP2, KLHDC3, FAAP20, LOC124900275, AC007491.1, ENSG00000272617, NIFK-AS1, CHRNB4, ARHGAP19-SLIT1, MS4A8, DIXDC1, UBE2Q1, CDC123, DICER1-AS1, SSX2IP, GPR108, NAV2-AS4, AC007563.2, ATF7-NPFF,
TFAP4, MIR4425, PALD1, GBE1, NOPCHAP1, MTFR2, TMEM150B, SV2C, ZNF423, ADD1, STARD13-AS, TMEM121B, DNAJC25-GNG10, HEMK2, TMEM63A, NHLRC3, UQCC3, HSCB, HMBS, RPL22, FMN2, PRKAB1, MTND3P13, TUFM, ENSG00000234476,
TADA2A, SCO2, MKRN3, GPRC5C, JMY, ARL3, AGA, SH2B1, USP31, ENSG00000271307, AC133552.5, USP4, SLMAP, HLCS, VPS33A, ENSG00000251550, IRX3, FKBP7, NR1H2, KRR1, FASTKD5, CCPG1, NFAT5, DUS2, MYL6B-AS1,
MPI, AC099066.1, RPL23AP8, SPOP, LYRM2, FDXR, TELO2, SMIM12, ZNF2, THAP12P8, FAM76B, CCDC59, LIN54, TRABD, CMAHP, PANK2, CAMKK2, ATP1B2, THAP1, ETFA, ENSG00000280392, FBXO31, COPA, NLGN1, CHLSN,
THOC5, MMP11, AC008738.1, SSH2, CHST15, LMAN1, HLF, CCDC57, PNO1, SMIM14-DT, SSBP4, AC006441.4, ZNF221, AL353052.2, ZC3H11A, TUBA1C, ALKBH5, SCMH1-DT, RASSF6, PSME2P3, FAM81A, NRN1, ENSG00000258623, MNAT1, CDADC1,
ANO4, MIA3, RBM10, RAP2C, SBDSP1, DUS1L, SIRAL2, ZC3H12A, SSR1, RER1, PVALB, SON, ZNF677, EFNA5, TULP4, TARS3, AGPAT3, PLXNB3, NCOA7, ZNF576, ENSG00000240063, PPP5D1P, ENSG00000260927, DHX15, TMEM167B,
GFM2, ATF1, BCL2L13, MAGOH-DT, OARD1, FBXL7, UCP2, DMAP1, SPECC1, IL23A, CFAP251, ENSG00000228036, ACP3, ENSG00000258325, KDM5A, TGDS, UBE2D2, RPH3AL, CIC, CORO1C, SERTAD3, CD83, FILIP1, COMMD1, RNU6-360P,
ST13, USP2, LINC02169, FOXC1, NOP16, TMEM185B, REXO4, ITGB1BP1, AC142472.1, ADAMTS15, AC090952.2, CHI3L1, PRSS8, NACC2, AC018653.1, MYL6, IZUMO4, ACTR2, CEP55, ERICH1, ZNF778, KLHL7, C6orf89, ENSG00000237166, ESRP2,
MON1B, NR2C1, PTOV1, KCNJ2, DCAF8-DT, DXO, CNPY2, SLC25A37, PMEL, C11orf96, SHPRH, ABCA11P, ABR, MPDU1, ATP13A4, RAB23, PHB2, TOGARAM1, LAMP3, GALNTL5, NMD3, LINC01564, DCAF13, FKBP1A, ENSG00000260430,
EEF2K, PDXDC2P-NPIPB14P, RIC8A, SPRING1, TRMT11, ARK2N, SEC11C, EIF2B5, LAMTOR1, PDE4B, COQ8B, LINC02210, PEDS1-UBE2V1, HSPD1, ENSG00000279625, SDK1-AS1, ACSS2, MYO10, AC011445.2, BCAT2, HAUS5, SURF4, NKAPD1, ENSG00000282836, AC124784.1,
NEAT1, HEXIM1, PPP2CB, DNAAF10, CLPP, CABLES1, SMARCB1, NEURL1, AL449423.1, TM2D3, CPAP, CDKL3, AL353771.1, AL645941.1, RASAL2-AS1, ENSG00000230658, GPR158, PTPN12, IMP3P2, ENSG00000226954, MAPKAP1, SLC38A10, PYROXD1, GALK1, RBM27-POU4F3,
GGT7, STK38, OAZ2, SLC61A1, AC087521.3, CELF1, AP001437.1, MICB, CDK4, GNGT1, PHACTR4, ERBB2, KIFAP3, LINC00242, AC015563.1, UCHL5, LSM14A, HIGD2B, BLMH, ENSG00000279140, CADM1, RELL2, RPA2, SLC30A7, ARPC4-TTLL3,
SAMD4B, SSTR5-AS1, METTL15, AP001178.1, PDGFB, RASSF5, ALDOA, DESI1, FZD5, SPINDOC, UBIAD1, ADRM1, MANEAL, CCDC88A, NDUFS6, SORBS2, CHD8, LOC124902178, ENSG00000278144, SMG1, KHSRP, ZSCAN16-AS1, MGAT4A, ATL1, RSBN1,
FNDC3B, PTK2B, AGO3, CHD7, TRAPPC4, DIPK2A, MTIF3, ENSG00000177822, DNAJC24, CCDC12, CYP1A1, TET3, ARRDC3-AS1, SCAF11, MCM10, OTUD5, IPO11, STEEP1, CDC6, HMX3, ENSG00000231409, DCDC1, ABCD3, EIF3F, CDCA7L,
GOLGA4-AS1, ZNF331, MDH1, BAZ1A-AS1, ZFAS1, TSC22D3, ENSG00000257725, SLC49A4, ENSG00000279362, CSF3R, METTL21A, PPIG, GPATCH4, CARD19, CRTC3-AS1, CCDC150, RN7SL346P, ANKRD6, EED, MSRB1, RNF168, SEC22A, DPP3, SLC16A1, ENSG00000177337,
ENSG00000250061, RORA-AS1, ZNF319, DENND2A, PIK3R4, EFNA3, KIFC1, CDIPTOSP, PPWD1, CCNE2, ENSG00000249293, CDK5RAP1, THRA, C19orf25, GABARAP, RUVBL1, SNAPC3, ELAPOR1, PDE4D, AC008764.6, ENSG00000205971, RCC1L, ANKRD17, BOLA1, ENSG00000240524,
RNVU1-2A, ZNF35, EXPH5, EIF1B, AC069213.1, CHAC2, TCTN2, MYO1D, EPS8, GSPT1, PPP2R5C, CBR3, RABGGTA, ATAD2B, TUBGCP6, PIK3R3, UBXN2A, ZFAND2B, TMEM147, IDH3G, GNAI1, NDUFC2-KCTD14, ANKRD55-AS1, PLCB4, DEPDC4,
ENSG00000273432, AC137834.2, CSTF2T, AVPI1, ZNF213-AS1, HELB, TTC23, ZNF438, IPCEF1, CASC11, ISG20L2, ZNF410, MAPKBP1, PFKM, HSP90AB1, HARS1, LINC01336, SGSM2, HNRNPUL1, ENSG00000251508, RASA1, ANKRD49, APC, HDAC4, NAPEPLD,
TRIM39, AL022724.2, AKR1B1, RBMS1, AL137027.1, MTHFD2L, METTL25B, H2BC15, ACOT8, MIGA1, MRPL33, FAM169BP, AC135048.3, MED20, DNA2, RCOR1, ENSG00000254333, APEX1, ARHGEF17, CINP, SLAIN1, MPZL3, PEA15, FIZ1, ENSG00000279781,
RPL24, WTAP, ENSG00000283263, SNHG32, NSUN4, PPP1R15A, ENSG00000176124, LINC02983, TTC38, EGFLAM, MTA1, SLC16A8, TOP1MT, CCDC43, INHBA, ENSG00000259564, CALM2, COASY, LUC7L2, ENSG00000176222, NT5C2, ENSG00000258633, AP5M1, H2AC17, TMSB10,
TSPAN10, PRMT5-DT, MAP1B, RNA5SP21, MYH9, RAD21-AS1, SMAD3, ZNF503-AS1, ENSG00000270090, FXR2, MIR3178, SCAMP1, MMACHC, LRP11, BBOX1, ENSG00000224367, CSGALNACT2, HIKESHI, RUVBL2, ENSG00000223455, SNX27, RSRC2, LOC101929609, ZNF793-AS1, FIRRM,
SLC48A1, PSME3, LRP2, PRADC1, MED26, SIRT7, SCAND3-AS1, PLS3, MRPL21, PPFIBP1, RBM4B, DAPK3, AC084018.2, TRPM6, OIP5, PIK3CG, AC105389.1, MAP3K4, FAIM2, ENSG00000223653, ENSG00000270604, METTL9, ZNF614, MARCHF6, THOC1,
FRAS1, PIGM, DBN1, RBM14, FBXL18, TP53, OGFRL1, ADPRS, VPS25, ETV5, AURKAIP1, TSC22D4, NCEH1, RIMKLB, AC020900.1, DMAC2L, H3-3B, FYN, AC079336.1, SNORA14B, MCEE, PPP1R3D, ZNF318, AC011450.1, AJUBA,
UTP3, ZBTB40, TMEM250, TMEM126B, KYAT1, SF3B6, ENSG00000224505, GFM1, C22orf46P, SLC33A1, GABPB1, PSMG3-AS1, BMS1P4, ENSG00000224786, UFD1, SMIM19, MTERF4, SEC31B, TBC1D5, TTL, AP3S2, MYOCD, LOC101927839, WDR13, CDHR2,
TECPR1, RSRC1, TPMT, LINC02044, STRA6, NASP, CCNT1, AC022098.2, TTC23L, TRIM41, EIF3E, PRPF18, RNA5SP146, AC124276.1, AL035658.1, SLC7A11, NUBP2, PPP4R3B-DT, AL158835.2, CCDC174, ENSG00000231294, PDE7B, AADAT, SLC8A3, PSMF1,
CHAF1A, NUDT5, GSTCD, CDC42EP4, CCN1, KIF5C, ZNF609, SYNE3-AS1, DHX35, RPS5P5, RPS3A, TADA2B, ENSG00000235084, ZNF232-AS1, WDFY1, NSMCE3, DR1, FAM117B, TCERG1, VCPKMT, GLUD1, PRDM11, GRIP1, GSTP1, FLOT1,
MYL12A, TESK1, BARHL2, GTF2A1-AS1, SMG5, RASGRP3, ALG10, MRPS15, PTP4A1, RAP2A, BRME1, UBAP2, AC078846.1, MKRN2, A1BG, COPS7B, TSHZ1, PSCA, AC231533.1, UNKL, SAXO6, IST1, ENSG00000257718, IGF1R, ENSG00000204709
